GO0051246 regulation of protein metabolic process
Mus musculus, miEAA, miRWalk GO mature

microRNAs (12):
mmu-let-7a-5p, mmu-let-7e-5p, mmu-miR-124-3p, mmu-miR-125a-5p, mmu-miR-125b-5p, mmu-miR-128-3p, mmu-miR-133a-3p, mmu-miR-15a-5p, mmu-miR-1a-3p, mmu-miR-301b-3p, mmu-miR-340-5p, mmu-miR-362-5p
